# 34 genes associated with Chronic Pain from Table 3 of Ultsch et al. (2016)

Organism: Homo sapiens
Source: Enrichr library Enrichr Users Contributed Lists 2020
Set type: gene lists contributed by users
Resource: https://maayanlab.cloud/Enrichr

Genes (34):
- PLCB1 (phospholipase C beta 1)
- SLC6A4 (solute carrier family 6 member 4)
- GABRA5 (gamma-aminobutyric acid type A receptor subunit alpha5)
- PRNP (prion protein (Kanno blood group))
- HRH3 (histamine receptor H3)
- FYN (FYN proto-oncogene, Src family tyrosine kinase)
- RELN (reelin)
- PTN (pleiotrophin)
- S100B (S100 calcium binding protein B)
- CHRNB2 (cholinergic receptor nicotinic beta 2 subunit)
- NTF4 (neurotrophin 4)
- GRM5 (glutamate metabotropic receptor 5)
- CNR1 (cannabinoid receptor 1)
- DLG4 (discs large MAGUK scaffold protein 4)
- KIT (KIT proto-oncogene, receptor tyrosine kinase)
- EGR1 (early growth response 1)
- GRIN2B (glutamate ionotropic receptor NMDA type subunit 2B)
- DRD2 (dopamine receptor D2)
- NGF (nerve growth factor)
- GRIN1 (glutamate ionotropic receptor NMDA type subunit 1)
- CDK5 (cyclin dependent kinase 5)
- PTPRZ1 (protein tyrosine phosphatase receptor type Z1)
- OXT (oxytocin/neurophysin I prepropeptide)
- DRD3 (dopamine receptor D3)
- DRD1 (dopamine receptor D1)
- TH (tyrosine hydroxylase)
- ADCY1 (adenylate cyclase 1)
- GRIN2A (glutamate ionotropic receptor NMDA type subunit 2A)
- NTRK1 (neurotrophic receptor tyrosine kinase 1)
- GALR2 (galanin receptor 2)
- FOS (Fos proto-oncogene, AP-1 transcription factor subunit)
- BDNF (brain derived neurotrophic factor)
- PRKCG (protein kinase C gamma)
- NF1 (neurofibromin 1)
